ubiquitin-protein transferase activity (GO:0004842)
Mus musculus, miEAA, GO Annotations indirect mature

microRNAs (291):
mmu-miR-539-5p mmu-miR-3074-1-3p mmu-miR-712-5p mmu-miR-495-3p mmu-miR-146a-3p mmu-miR-34b-5p mmu-miR-873a-5p mmu-miR-3060-3p mmu-miR-466c-3p mmu-miR-7013-3p mmu-miR-339-5p mmu-miR-664-3p mmu-miR-3065-5p mmu-miR-337-3p mmu-miR-382-5p mmu-miR-19b-3p mmu-miR-1961 mmu-miR-181b-5p mmu-miR-218-5p mmu-miR-467g mmu-miR-3072-3p mmu-miR-590-3p mmu-miR-25-3p mmu-miR-26a-5p mmu-miR-129-2-3p
mmu-miR-302b-3p mmu-miR-410-3p mmu-miR-369-3p mmu-miR-696 mmu-miR-185-5p mmu-miR-3969 mmu-miR-1192 mmu-miR-669k-3p mmu-miR-297b-5p mmu-miR-20b-5p mmu-let-7d-5p mmu-miR-1941-3p mmu-miR-669h-3p mmu-miR-3473c mmu-miR-124-3p mmu-miR-470-5p mmu-miR-3082-5p mmu-miR-758-3p mmu-miR-29b-3p mmu-miR-141-3p mmu-miR-214-3p mmu-miR-34c-5p mmu-miR-7b-5p mmu-miR-30e-5p mmu-miR-1195
mmu-miR-302d-3p mmu-miR-669f-3p mmu-miR-210-3p mmu-miR-125b-5p mmu-let-7g-5p mmu-miR-743b-3p mmu-miR-322-5p mmu-miR-3110-5p mmu-miR-467f mmu-miR-362-5p mmu-miR-1894-5p mmu-miR-1952 mmu-miR-425-5p mmu-miR-106b-5p mmu-miR-6984-3p mmu-miR-129-5p mmu-miR-466p-5p mmu-miR-223-3p mmu-miR-7115-3p mmu-miR-669n mmu-miR-511-3p mmu-miR-222-3p mmu-miR-181c-5p mmu-miR-340-5p mmu-miR-24-3p
mmu-miR-466a-5p mmu-miR-331-3p mmu-miR-665-3p mmu-miR-3070-2-3p mmu-miR-466a-3p mmu-miR-291a-3p mmu-miR-376c-3p mmu-let-7a-5p mmu-miR-144-3p mmu-miR-686 mmu-miR-351-5p mmu-miR-199a-3p mmu-miR-546 mmu-miR-433-3p mmu-miR-290a-5p mmu-miR-669m-5p mmu-miR-466d-5p mmu-miR-151-5p mmu-miR-539-3p mmu-miR-3108-5p mmu-miR-344e-3p mmu-miR-466n-3p mmu-miR-5114 mmu-miR-16-5p mmu-miR-1933-3p
mmu-miR-6964-3p mmu-miR-17-5p mmu-miR-883a-3p mmu-miR-1198-5p mmu-miR-590-5p mmu-miR-466n-5p mmu-miR-409-5p mmu-miR-881-3p mmu-miR-466i-3p mmu-miR-3089-5p mmu-miR-466q mmu-miR-200a-3p mmu-miR-149-5p mmu-miR-5135 mmu-miR-140-5p mmu-miR-1b-5p mmu-miR-466i-5p mmu-miR-883b-3p mmu-miR-3475-3p mmu-miR-9-5p mmu-miR-466m-3p mmu-miR-20a-5p mmu-miR-761 mmu-miR-3062-5p mmu-miR-466p-3p
mmu-miR-466h-3p mmu-miR-3087-3p mmu-miR-374b-5p mmu-miR-670-5p mmu-miR-1946a mmu-miR-1896 mmu-miR-15b-5p mmu-miR-295-3p mmu-miR-190a-5p mmu-miR-3074-2-3p mmu-miR-1843a-5p mmu-miR-18a-5p mmu-miR-224-5p mmu-miR-488-3p mmu-miR-669m-3p mmu-miR-142a-5p mmu-miR-3106-5p mmu-miR-466e-3p mmu-miR-362-3p mmu-miR-3085-3p mmu-miR-466b-3p mmu-miR-298-5p mmu-miR-5126 mmu-miR-370-3p mmu-let-7f-5p
mmu-miR-690 mmu-miR-294-3p mmu-miR-297a-5p mmu-miR-297b-3p mmu-miR-1953 mmu-miR-92a-3p mmu-miR-3470a mmu-miR-10a-5p mmu-miR-181a-5p mmu-miR-882 mmu-miR-195a-5p mmu-miR-3068-5p mmu-miR-302a-3p mmu-miR-98-5p mmu-miR-706 mmu-miR-188-3p mmu-miR-466k mmu-miR-10b-5p mmu-miR-106a-5p mmu-miR-743a-3p mmu-miR-568 mmu-miR-199b-3p mmu-miR-876-5p mmu-miR-717 mmu-miR-466f-3p
mmu-miR-335-3p mmu-miR-1946b mmu-miR-128-3p mmu-miR-709 mmu-miR-329-3p mmu-miR-381-3p mmu-miR-669o-5p mmu-miR-468-3p mmu-miR-1897-5p mmu-miR-465b-5p mmu-miR-465a-5p mmu-miR-374c-5p mmu-miR-466o-3p mmu-let-7i-5p mmu-miR-297c-5p mmu-miR-466d-3p mmu-miR-466l-3p mmu-miR-3064-5p mmu-miR-693-5p mmu-miR-3070-3p mmu-miR-466g mmu-miR-669c-3p mmu-miR-1194 mmu-miR-326-3p mmu-miR-344d-3p
mmu-miR-1187 mmu-miR-3078-5p mmu-miR-292a-5p mmu-miR-139-5p mmu-miR-7042-3p mmu-miR-31-5p mmu-miR-463-3p mmu-miR-449c-5p mmu-miR-703 mmu-miR-3470b mmu-miR-693-3p mmu-miR-1958 mmu-miR-465c-5p mmu-miR-146a-5p mmu-miR-23a-3p mmu-miR-181d-5p mmu-miR-5119 mmu-miR-30a-5p mmu-miR-466h-5p mmu-miR-449a-5p mmu-miR-452-3p mmu-miR-455-3p mmu-miR-679-5p mmu-miR-466j mmu-miR-466e-5p
mmu-miR-15a-5p mmu-miR-5101 mmu-miR-345-5p mmu-miR-3071-5p mmu-miR-205-5p mmu-miR-466m-5p mmu-miR-136-5p mmu-miR-208a-5p mmu-miR-494-3p mmu-miR-683 mmu-miR-532-3p mmu-miR-26a-1-3p mmu-miR-503-5p mmu-miR-150-5p mmu-miR-466l-5p mmu-miR-3473a mmu-let-7b-5p mmu-miR-450b-5p mmu-miR-541-5p mmu-miR-301b-3p mmu-miR-497a-5p mmu-miR-93-5p mmu-miR-343 mmu-miR-759 mmu-miR-21a-5p
mmu-miR-804 mmu-miR-1907 mmu-miR-380-3p mmu-miR-1912-3p mmu-miR-677-5p mmu-miR-34a-5p mmu-miR-880-3p mmu-miR-30c-5p mmu-miR-451a mmu-miR-155-5p mmu-miR-194-5p mmu-miR-330-5p mmu-miR-129-1-3p mmu-miR-1930-5p mmu-miR-5104 mmu-miR-18b-5p mmu-miR-221-3p mmu-miR-1928 mmu-miR-5125 mmu-miR-377-3p mmu-miR-1199-5p mmu-miR-471-3p mmu-let-7c-5p mmu-miR-592-5p mmu-miR-5133
mmu-miR-682 mmu-miR-883a-5p mmu-miR-493-3p mmu-miR-574-5p mmu-miR-105 mmu-miR-1955-3p mmu-miR-324-3p mmu-miR-742-3p mmu-miR-125a-5p mmu-miR-669c-5p mmu-miR-5127 mmu-miR-3057-3p mmu-miR-1264-3p mmu-let-7e-5p mmu-miR-201-5p mmu-miR-449b
